GO term: response to oxygen levels
Species: Saccharomyces cerevisiae S288C
Database: Gene Ontology annotations
Description: Any process that results in a change in state or activity of a cell or an organism (in terms of movement, secretion, enzyme production, gene expression, etc.) as a result of a stimulus reflecting the presence, absence, or concentration of oxygen.
Identifier: GO:0070482
Parent terms: is a response to abiotic stimulus
Child terms with annotated genes: response to decreased oxygen levels (7); response to increased oxygen levels (1); cellular response to oxygen levels (8)
Aspect: biological process
Evidence codes: NAS non-traceable author statement

Genes annotated directly (7):
- HAP1 (Hap1p): involved in, NAS PMID:15102838; NAS PMID:9632766
- HSC82 (Hsp90 family chaperone HSC82): involved in, NAS PMID:9632766
- HSP82 (Hsp90 family chaperone HSP82): involved in, NAS PMID:9632766
- SRO9 (Sro9p): involved in, NAS PMID:15102838; NAS PMID:9632766
- SSA1 (Hsp70 family ATPase SSA1): involved in, NAS PMID:15102838; NAS PMID:9632766
- SSA2 (Hsp70 family chaperone SSA2): involved in, NAS PMID:15102838; NAS PMID:9632766
- YDJ1 (type I HSP40 co-chaperone YDJ1): involved in, NAS PMID:15102838; NAS PMID:9632766

Complexes and other annotated entities (3):
- HAP1 transcriptional repressor complex, SSA1 variant: involved in, NAS PMID:15102838
- HAP1 transcriptional repressor complex, SSA2 variant: involved in, NAS PMID:15102838
- HMC complex: involved in, NAS PMID:9632766

Further genes annotated to more specific terms (7):
FRD1 FSF1 IXR1 MGA2 RIM101 ROX1 UPC2
